glycoprotein metabolic process
Homo sapiens, Harmonizome dataset GO Biological Process Annotations 2025

The chemical reactions and pathways involving glycoproteins, any protein that contains covalently bound glycose (i.e. monosaccharide) residues; the glycose occurs most commonly as oligosaccharide or fairly small polysaccharide but occasionally as monosaccharide. (Gene Ontology, GO_0009100)

Link: http://amigo.geneontology.org/amigo/term/GO:0009100
Set type: biological process
Association: gene-biological process associations from curated gene annotations
Measurement: association by literature curation

Genes (53):
A4GNT, ADAMTS13, AGA, B3GNT6, B4GALT5, B4GALT7, CNMD, ENGASE, ERP44, FBXO17, FBXO2, FBXO27, FBXO44, FBXO6, FUT8, GAL3ST3, GAL3ST4, GANAB, GANC, GCNT1, GLB1, GOLPH3, HEXA, HEXB, HIF1A,
HPSE, LARGE1, MAN1A2, MAN2A1, MAN2A2, MAN2B1, MANBA, MGAT4A, MGAT4B, NCCRP1, NEU2, NEU4, NGLY1, OGA, PCSK6, PRKCSH, ST3GAL2, ST3GAL4, ST6GALNAC3, ST6GALNAC6, ST8SIA1, ST8SIA2, ST8SIA3, ST8SIA4, ST8SIA5,
ST8SIA6, STT3B, TNIP1
